# peptide 2-hydroxyisobutyryltransferase activity

Organism: Macaca mulatta
Source: Gene Ontology annotations
Aspect: molecular function
Evidence codes: IEA electronic annotation

Catalysis of the reaction: 2-hydroxyisobutyryl-CoA + lysine in peptide = CoA + N-2-hydroxyisobutyryl-lysine-peptide.

Genes annotated directly (1):
- KAT5 (lysine acetyltransferase 5): enables, IEA

Identifier: GO:0106226
Parent terms: is a acyltransferase activity, transferring groups other than amino-acyl groups
